ALDH1L2
Homo sapiens, Harmonizome dataset Pathway Commons Protein-Protein Interactions

aldehyde dehydrogenase 1 family, member L2. This gene encodes a member of both the aldehyde dehydrogenase superfamily and the formyl transferase superfamily. This member is the mitochondrial form of 10-formyltetrahydrofolate dehydrogenase (FDH), which converts 10-formyltetrahydrofolate to tetrahydrofolate and CO2 in an NADP(+)-dependent reaction, and plays an essential role in the distribution of one-carbon groups between the cytosolic and mitochondrial compartments of the cell. Alternatively spliced transcript variants have been found for this gene.[provided by RefSeq, Oct 2010] (NCBI Entrez Gene Database, 160428)

Link: http://www.ncbi.nlm.nih.gov/gene/160428
Set type: interacting protein
Association: protein-protein associations from low-throughput or high-throughput protein-protein interaction data
Measurement: association by data aggregation

Genes (555):
AARS1, AARS2, AASS, ABCB7, ABCD1, ACAD9, ACADVL, ACLY, ACOT8, ACOT9, ACTG1, ACTG2, ACTN1, ACTN2, ACTN3, ACTN4, ADK, AFG3L2, AGK, AGPAT5, AHCY, AIFM1, AIMP1, ALAD, ALDH18A1,
ALDH1B1, ALDH2, AP1B1, AP2B1, AP2M1, AP3B1, APEH, ARHGAP4, ARHGEF2, ARHGEF7, ATAD1, ATAD3A, ATAD3B, ATAD3C, ATG7, ATL3, ATP1A1, ATP1A2, ATP1A3, ATP1A4, ATP2A1, ATP2A2, ATP2A3, ATP2B1, ATP2B2,
ATP2B3, ATP2B4, ATP4A, ATP5F1A, ATP5F1B, ATP5F1C, ATP5MG, ATP5PB, ATP5PD, ATP6V1A, ATP6V1B2, ATP6V1H, ATXN10, BABAM2, BAG6, BUB3, BZW2, C1QBP, CAMK2D, CAND1, CANX, CAP1, CAPN2, CAPZA1, CARD9,
CARS1, CAT, CCT2, CCT3, CCT5, CCT6A, CCT7, CCT8, CDC37, CHCHD1, CHI3L1, CKAP4, CLGN, CLPX, CLTC, CNOT10, CNOT11, CNOT3, COLGALT1, COPA, COPB1, COPB2, COPE, COPG1, COPG2,
COQ8A, CORO7, COX4I1, CPSF6, CPT1A, CPT2, CSDE1, CSE1L, CSTF3, CTPS1, CTPS2, CUL4A, CUL4B, CYFIP1, CYFIP2, CYRIA, CYRIB, DAP3, DARS1, DBT, DCTN2, DDB1, DDOST, DDX28, DHCR24,
DHCR7, DHX15, DHX30, DHX9, DLD, DLST, DNAJA1, DNAJA2, DNAJA3, DNAJC9, DNM1, DNM1L, DNM2, DNM3, DOCK8, DPYSL2, DYNC1I2, DYNC1LI2, ECH1, ECI1, EEF1D, EEF1G, EEF2, EFTUD2, EIF3B,
EIF3D, EIF3F, EIF3H, EIF4A1, EIF4A2, EIF4G1, EIF4G3, ELMO2, ERAL1, ERGIC3, ERLIN1, ERLIN2, ESYT1, ESYT2, ETFA, EXOC5, FAF2, FAR1, FARS2, FASN, FASTKD1, FASTKD2, FDFT1, FKBP8, FLAD1,
GADD45GIP1, GALK1, GARS1, GART, GFPT1, GFPT2, GLDC, GLUD1, GMPS, GNA12, GNA13, GNAI2, GNAI3, GNAL, GNAO1, GNAS, GNAT3, GRK2, GRK3, GRPEL1, GRSF1, GTPBP10, HADHA, HADHB, HARS1,
HARS2, HAT1, HDHD5, HEATR3, HK1, HNRNPD, HNRNPDL, HNRNPH1, HNRNPM, HNRNPR, HSD17B10, HSP90AA1, HSP90AA2P, HSP90AA4P, HSP90AB1, HSP90AB2P, HSP90AB4P, HSP90B1, HSPA1B, HSPA9, HSPD1, IARS1, IDH1, IDH2, IGF2BP2,
IKBIP, IKBKB, IKBKG, ILKAP, IMMT, IMPDH2, IPO5, IPO7, IPO8, IPO9, ISCA1, ITGB2, KARS1, KCTD12, KHSRP, KIF5A, KIF5B, KIF5C, KLC1, KPNB1, KTN1, LANCL1, LARS1, LCP1, LETM1,
LMAN2, LONP1, LPCAT1, LPCAT2, LRPPRC, LRRC8C, M6PR, MALSU1, MAPK1, MARS1, MCAT, MCCC2, MCM2, MCM4, MCM6, MCU, ME2, METTL17, MMAB, MMUT, MOGS, MOV10, MRM1, MRM3, MRPL1,
MRPL10, MRPL11, MRPL12, MRPL13, MRPL14, MRPL15, MRPL16, MRPL17, MRPL18, MRPL19, MRPL2, MRPL20, MRPL21, MRPL22, MRPL24, MRPL27, MRPL28, MRPL3, MRPL32, MRPL37, MRPL39, MRPL4, MRPL40, MRPL41, MRPL43,
MRPL44, MRPL46, MRPL47, MRPL48, MRPL49, MRPL50, MRPL51, MRPL54, MRPL55, MRPL58, MRPL9, MRPS10, MRPS11, MRPS14, MRPS15, MRPS16, MRPS17, MRPS18A, MRPS18B, MRPS2, MRPS21, MRPS22, MRPS23, MRPS24, MRPS25,
MRPS26, MRPS27, MRPS28, MRPS30, MRPS31, MRPS34, MRPS35, MRPS5, MRPS6, MRPS7, MRPS9, MRRF, MSH2, MTA2, MTG1, MTIF2, MTPAP, MTRES1, MYH9, MYO1E, MYO1F, NCAPG, NCKAP1L, NCSTN, NDUFA13,
NDUFA9, NDUFAF3, NDUFS1, NDUFS2, NDUFS3, NDUFS8, NDUFV1, NEK9, NGRN, NIBAN1, NIPSNAP1, NME4, NOA1, NOMO1, NONO, NRDC, NSF, NSUN4, NUCLEOLIN, OAT, OGDH, OGDHL, OLA1, OPLAH, OTULINL,
OXA1L, PABPC1, PABPC3, PABPC4, PAICS, PARS2, PCBP1, PCBP2, PCCB, PDCD6IP, PDHA1, PDHB, PDIA6, PDK3, PFKL, PFKP, PGAM5, PHB1, PHB2, PHGDH, PLAA, PLIN3, PLOD1, PLS1, PLS3,
PMPCA, PMPCB, PNPT1, POLD1, POLDIP2, POLRMT, PPA2, PPP1CA, PPP1CB, PPP1CC, PPP2CB, PPP2R2A, PPT1, PRDX4, PRDX5, PRKACA, PRKACB, PRKAG1, PRKCD, PRKDC, PRMT1, PRMT5, PRORP, PRR4, PSMC3,
PSMC4, PSMC5, PSMC6, PSMD1, PSMD11, PSMD12, PSMD13, PSMD14, PSMD2, PSMD3, PSMD6, PSMD7, PTCD1, PTCD3, PTK2B, PUS1, PUSL1, PYCR2, QARS, RARS1, RARS2, RBBP4, RBFA, RCC1L, RNH1,
RNPEP, RPLP0, RPS6KA1, RPS6KA2, RPS6KA3, RPUSD3, RPUSD4, RRM1, SARS2, SART3, SCAMP3, SCCPDH, SCFD2, SCYL1, SDHA, SEC23B, SEC63, SERPINB8, SERPINH1, SF3A1, SFXN1, SFXN3, SH3BP1, SHMT2, SLC1A5,
SLC25A1, SLC25A10, SLC25A11, SLC25A12, SLC25A13, SLC25A18, SLC25A24, SLC25A3, SLC25A4, SLC25A5, SLC25A6, SLC3A2, SLC7A5, SLIRP, SMARCB1, SQOR, SRPRA, SSBP1, STAT3, STOML2, STXBP2, SUCLA2, SUN2, SUPV3L1, SURF4,
SYNCRIP, TARS1, TARS2, TECR, TEFM, TFAM, TFB1M, THNSL1, TIMM21, TIMM50, TMLHE, TMPO, TNPO1, TNPO2, TOP1, TPP1, TRAP1, TRIM28, TRIP13, TRMT10C, TRUB2, TUBAL3, TUBB1, TUBB3, TUBB4A,
TUBB8, TUFM, TWNK, UBA1, UBA7, UBE3C, UQCRC1, UQCRC2, UQCRFS1, USP15, VARS1, VARS2, VCP, VDAC1, VDAC2, VDAC3, VPS35, WASHC5, WDR77, XPO1, XPO4, XPO7, XPOT, XRCC4, XRCC5,
XRCC6, YARS2, YME1L1, ZMPSTE24, ZWILCH
